microRNA set: cytoplasm (GO:0005737)
Species: Homo sapiens
Database: miEAA, GO Annotations mature

microRNAs (10):
- hsa-miR-29a-3p
- hsa-miR-181d-5p
- hsa-miR-92a-1-5p
- hsa-let-7i-5p
- hsa-miR-638
- hsa-miR-138-5p
- hsa-miR-29b-3p
- hsa-miR-9-5p
- hsa-miR-21-5p
- hsa-let-7c-5p
